Organism: Danio rerio
Source: Alliance of Genome Resources disease annotations
Evidence codes: IEA electronic annotation

Associated genes (2):
- grhl2a (grainyhead like transcription factor 2a): implicated via orthology, IEA based on GRHL2 (Hsa)
- grhl2b (grainyhead like transcription factor 2b): implicated via orthology, IEA based on GRHL2 (Hsa)

Disease: posterior polymorphous corneal dystrophy 4
A posterior polymorphous corneal dystrophy that is characterized by an irregular posterior corneal surface with occasional opacities of variable size and shape and that has material basis in heterozygous mutation in the GRHL2 gene on chromosome 8q22.
Identifier: DOID:0080669
Synonyms: PPCD4
Parent terms: is a autosomal dominant disease; is a posterior polymorphous corneal dystrophy
